# Human rhinovirus QCE 2C

Organism: Homo sapiens
Source: Enrichr library Virus-Host PPI P-HIPSTer 2020
Set type: human proteins that interact, or are predicted to interact, with a virus or viral protein
Resource: http://phipster.org/

Genes (39):
- POTEC (POTE ankyrin domain family member C)
- PSMC1 (proteasome 26S subunit, ATPase 1)
- ANKEF1 (ankyrin repeat and EF-hand domain containing 1)
- YWHAQ (tyrosine 3-monooxygenase/tryptophan 5-monooxygenase activation protein theta)
- FANK1 (fibronectin type III and ankyrin repeat domains 1)
- NOTCH4 (notch receptor 4)
- ATAD1 (ATPase family AAA domain containing 1)
- PAICS (phosphoribosylaminoimidazole carboxylase and phosphoribosylaminoimidazolesuccinocarboxamide synthase)
- ANK2 (ankyrin 2)
- POTEH (POTE ankyrin domain family member H)
- ASB5 (ankyrin repeat and SOCS box containing 5)
- PSMC4 (proteasome 26S subunit, ATPase 4)
- NFKB1 (nuclear factor kappa B subunit 1)
- POTEM (POTE ankyrin domain family member M)
- TRPA1 (transient receptor potential cation channel subfamily A member 1)
- YWHAE (tyrosine 3-monooxygenase/tryptophan 5-monooxygenase activation protein epsilon)
- TERF2 (telomeric repeat binding factor 2)
- POTED (POTE ankyrin domain family member D)
- CDKN2A (cyclin dependent kinase inhibitor 2A)
- KATNAL1 (katanin catalytic subunit A1 like 1)
- SPG7 (SPG7 matrix AAA peptidase subunit, paraplegin)
- TK1 (thymidine kinase 1)
- YWHAH (tyrosine 3-monooxygenase/tryptophan 5-monooxygenase activation protein eta)
- STAT1 (signal transducer and activator of transcription 1)
- OSBPL1A (oxysterol binding protein like 1A)
- BRCA1 (BRCA1 DNA repair associated)
- SRC (SRC proto-oncogene, non-receptor tyrosine kinase)
- YWHAG (tyrosine 3-monooxygenase/tryptophan 5-monooxygenase activation protein gamma)
- GRB2 (growth factor receptor bound protein 2)
- FIGNL1 (fidgetin like 1)
- RB1 (RB transcriptional corepressor 1)
- SFN (stratifin)
- YWHAB (tyrosine 3-monooxygenase/tryptophan 5-monooxygenase activation protein beta)
- YWHAZ (tyrosine 3-monooxygenase/tryptophan 5-monooxygenase activation protein zeta)
- TERF1 (telomeric repeat binding factor 1)
- VCP (valosin containing protein)
- TAP2 (transporter 2, ATP binding cassette subfamily B member)
- ILK (integrin linked kinase)
- POTEG (POTE ankyrin domain family member G)
